Gene set: UDP metabolic process (GO:0046048)
Species: Caenorhabditis elegans
Database: WormEnrichr library GO Biological Process GeneRIF
Set type: genes linked to the term through PubMed papers that mention both

Genes (9):
- hcf-1 (Host cell factor homolog hcf-1)
- apy-1 (Apyrase apy-1)
- C38H2.2 (Glycoprotein-N-acetylgalactosamine 3-beta-galactosyltransferase 1)
- pyr-1 (Glutamine-dependent carbamoyl-phosphate synthase)
- nstp-5 (UDP-galactose transporter)
- daf-16 (Forkhead box protein O)
- glf-1 (Amine oxidase domain-containing protein)
- nstp-4 (UDP-N-acetylglucosamine/UDP-N-acetylgalactosaminetransporter nstp-4)
- daf-2 (Insulin-like receptor subunit beta;Protein kinase domain-containing protein;receptor protein-tyrosine kinase)
